Organism: Homo sapiens
Source: ChIP-Atlas target genes
Method: ChIP-seq peaks within 1 kb of the transcription start site, averaged over public experiments; at most 1,000 genes are listed

Genes ranked by mean peak score (1000):
ABCC6, ANKAR, NSFL1C, MTRNR2L8, NBPF1, RSAD1, SRXN1, MIPOL1, DHRS4L2, GPCPD1, IQSEC3, DHRS4L1, MRPL38, PKIG, ADAM17, RABGGTA, AP5S1, KIF16B, CCDC88A, XPOT, KCTD18, HAAO, TXNDC11, BRMS1L, UBXN4,
NCOA3, ABCA5, MRPL40, HIRA, TMC7, NOMO3, NOMO1, GGA2, GORASP2, CEBPG, ATRN, SCRT2, RABL2A, YTHDF2, STXBP6, POFUT1, PLAGL2, FERMT1, TRPC4AP, ROMO1, NFS1, FAM177A1, DHRS13, NCBP3, NOMO2,
EXOC2, TOM1L1, RABL2B, FLOT1, PDXDC1, CRKL, HEATR3, FA2H, ANKRD36B, YTHDF1, MARCHF7, DDX1, HMGN2, ADRM1, METTL9, ZGPAT, ATIC, ARFRP1, STK4, MBTPS1, PIGU, GDF5, CEP250, ZNFX1, DTD2,
ENO1, NFKBIA, PPP1CB, IL1RAP, POLR3E, MTHFR, CLCN6, GPSM3, ZNF341, TMEM14B, PLEKHG4, DYNLT2, ERMARD, BMPR2, PCK2, NRL, DDI2, RETREG2, CNPPD1, SNX17, EIF2B4, MT2A, ZNF425, ZNF398, MRPS5,
ZC3H6, NECAB3, PSMD3, VSNL1, NDUFAB1, ANKRD36C, NRBP1, NOTCH2NLA, CPLX2, ZCCHC3, VARS2, THEM4, ZNF337, PPP1R3E, RMDN2, STRN, ACO1, SLC39A13, ARL2BP, SLC66A3, PTPN18, FITM2, TMEM177, PARD6B, MOGAT1,
PTPRA, USP42, AURKAIP1, HEATR5A, HDDC2, STRADA, RWDD1, YAP1, GCFC2, EEF2K, PMS1, ORMDL1, MYO1B, PRICKLE4, FRS3, BOLA3, ZFP69B, RGPD8, RGPD6, RGPD5, TOMM6, ZNF335, NINL, FDX1, DIDO1,
FXN, USP32, ZNF786, ZC3H18, MOB4, HM13, TGM2, POR, PCNA, CDS2, NT5C, LRRC37A3, KPNA5, CBX1, COPS9, UBE2L3, AGPS, COCH, SPAST, USP4, SLTM, DPY19L4, TDP2, OLA1, ACOT13,
STX16, FADS2, FADS1, ZKSCAN2, ALDH5A1, ADGRG6, SNX13, LATS1, TTLL4, PET117, LRWD1, KAT14, ALKBH4, SMG1, ALG6, LRP10, DNAJC10, NCOA5, ING5, HS1BP3, RUSF1, EIF4A3, SNX21, SCAF8, NDE1,
CYREN, ANKRD36, TMX4, IFT54, IL18R1, PKP4, EEF1AKMT2, CCDC148, NAPB, KIAA2013, ARFGAP1, TMEM150A, METTL8, DCAF17, AHI1, ZZZ3, RAB32, HPF1, TBCCD1, DCK, NOTCH2, SLC25A39, TOMM34, CMTR2, CENPBD1P,
ALDH3A2, TAOK2, CHGB, CLN5, SERPINB9, PIGH, GFPT1, RPIA, DPP4, VRK2, HECTD1, FBXO30, ACLY, PKD1, KIZ, TERF2, L3MBTL1, SRSF6, SCAND1, AHCY, FOCAD, ELMO2, ARFGEF2, ANXA4, AAK1,
TPM1, EPS8, DNAJB2, PCBD2, LZTR1, HEBP2, PHAF1, NABP1, METTL5, SLC44A1, SLC16A1, CMTR1, STAT1, KHDRBS1, PDF, PCIF1, LRRC61, LNPK, ACTR3C, RBBP6, RAC1, SANBR, RNF115, POLR3C, NOTCH2NLC,
SIRT5, PGAP1, BEND3, ATAD2B, XTBD1, ASB6, PUM1, ITGAV, PEX3, ADAT2, SRP68, TIGD1, TGFA, SUPT3H, SMIM29, EIF4E2, BPTF, NOTCH2NLB, FAM120B, NUDT3, CLIC4, PHF3, CYB561D1, ZC3H7A, RTL10,
NOD1, GNB1L, ANAPC11, ALYREF, SSNA1, SLX4IP, SLC17A9, COQ2, ANAPC2, VAMP5, MAP4K4, MAVS, WDFY1, TTPAL, MMAA, TPD52, CELF1, TMEM222, TMEM14C, MTG1, ERMP1, EEPD1, PGRMC2, MATCAP1, GSE1,
XPC, RAB5IF, LSM3, ALG1, LONP1, HSP90AB1, CATSPERD, FGGY, FBRS, SLC22A5, PPP1R3D, FAM217B, MIER1, ECI1, ATOX1, PDK1, KLHL11, PKN3, NAE1, HNRNPUL1, CDKN1A, ANKEF1, ACY1, SLX1B, SLX1A,
PRKRA, PJVK, BOLA2B, BOLA2, UNC50, UBE2K, TMEM214, SRSF4, POLE4, EIF2AK1, COA5, ARMC9, GSDMD, MTHFS, DENND1A, CFL2, XPO5, POLH, LUC7L3, LSM14B, ARRB2, AMZ2, GMCL1, SUCO, STX7,
IKBIP, EPB41L5, APAF1, RNF14, BLTP2, BCAS4, VAX2, WDR45B, ZNF232, COPS6, TRAM1, HERPUD1, ZNF589, SMPDL3A, DNPH1, CLCC1, SGK3, GLG1, ARPC1A, RIMBP3, SMOX, PXT1, KCTD20, MPPE1, ZNF18,
MRPS26, HLCS, COMMD7, AK3, TRMU, CBFA2T2, ACER2, CTNNBL1, RAD54L2, MAPK8IP3, LYRM1, DCUN1D3, ALAD, TPMT, NFAT5, KDM1B, CPSF1, TRMT2A, SLC25A12, RANBP1, CHMP4B, CDPF1, TAF1B, STOML1, SF3B2,
PDE7A, MPHOSPH6, FZD5, SLC9D1, DCUN1D2, TSPAN10, NPLOC4, POMZP3, KCNH1, SYNJ2, SMAD5, MAT2A, DHRS7, C5orf24, TMEM219, GPD1L, DCAKD, ELF2, TEX261, PERP, PARP16, C1orf115, BTBD1, AZIN1, ARHGDIA,
MAPK1IP1L, GXYLT1, CEP43, DNPEP, RDH14, PPP1R3C, SRGAP1, CYP20A1, TRNAU1AP, MINDY2, EEF2KMT, WFDC3, EDC4, DNTTIP1, DEF8, AGMAT, LANCL2, KMT2A, DYNLRB1, WIZ, SNRNP70, GCLC, SCAP, PCMTD2, IL1R1,
HEXD, GMEB2, UBE2J1, TM9SF1, SDF2L1, IST1, DMTF1, ATXN1, ZNF25, PSMF1, LSM2, PHF1, PDPR, NFE2L2, FANCE, CASC3, ARHGEF11, OSGIN2, FKBP1A, FBXO21, HEXB, ADK, MARF1, PAPSS1, MIMS2,
FAM162A, MIX23, ACTR5, WIPF2, TM2D3, TBC1D5, SNTB2, SLC25A40, PPM1F, KATNA1, DBF4, TBC1D13, ALDOA, WASL, TMBIM1, PRDM4, CIZ1, STX18, MIEN1, LRRC59, EMP2, EIF2D, DNAJC5, ZNF436, POLR2D,
TMEM18, P3H4, FKBP10, ECHDC2, GTF2E2, DCAF11, CAB39, TOE1, MUTYH, TRIM27, TMEM106B, STMP1, MTCL2, PARP1, DEPDC1B, KLHL27, FEM1B, EFCAB13, VPS4A, TMEM14A, KCTD13, HPS6, NFE2L1, NELFA, FUS,
ZFAND4, PSME1, SYNGR2, EXOC5, DCBLD1, AP5M1, TP53RK, SLC35H1, PARN, NDUFAF6, ELAC1, C2orf69, RIPK1, PLEKHA3, SMPD2, SLC11A2, PPIL6, SPATS2, SNX3, KMT5B, CLEC16A, ABCF1, TNPO1, CC2D1A, BRME1,
SMAP1, AVPI1, XPO6, GSPT1, TMED5, PLAGL1, KATNBL1, CCDC18, UNC93B1, MON1A, ATP6V0D1, UBOX5, HLF, FASTKD5, CD302, TEN1, PTPMT1, PKN2, NDUFV2, CTSH, CEBPB, ACOX1, NDFIP2, GZF1, AXL,
ZBTB2, TSC2, TMEM170B, SH3GLB1, SCLY, PXYLP1, PRRT1B, NTSR2, NTHL1, DTD1, SRSF5, RANBP3, POGK, MACROH2A1, CUL7, VMA12, STRN3, SLC25A4, POLDIP2, PDIA4, MAP2, GPT2, FOSL1, DGAT2, AP4S1,
GINS4, FANCA, CCDC57, CRLS1, SPOPL, SGK1, DCAF5, VARS1, PHLDA3, NT5DC1, HNRNPH1, FAM151B, CNNM3, ZFR, PTPRK, KIF22, SERGEF, NDUFA10, SKIC8, SRCAP, LOC730183, DENND6A, ZNF554, UBE2F, SMIM13,
PRMT2, PRC1, NEIL2, NAPEPLD, MCM9, CHAMP1, ABCD3, RNFT1, RBM12, RAB10, PTCD1, KANSL3, FLYWCH2, CPSF4, CPNE1, SFR1, KHK, DUSP22, DRAM1, MTRNR2L2, FAM168B, CDKN2AIP, RNF166, MKS1, DNMT3A,
CTU2, CIAO3, ARFGAP2, TMEM127, NFKBIE, NDUFB10, LSM12, GCLM, EMC8, COX4I1, CIAO1, ADPGK, SRD5A3, RMND5B, PRKAR2A, TXNDC15, SURF6, SNAPC3, MINK1, WDR53, FBXO45, DDX59, DCXR, CPQ, CHN1,
BAG2, XPA, TBC1D7-LOC100130357, TBC1D7, MTX2, IMMT, BIRC6, MIOS, PRMT3, PGBD1, CSNK2A1, STEAP2, FGFR4, FAM3C, ZSWIM7, USP48, TTC19, CST3, CD320, RUSC2, RNF149, ETV5, TATDN2, PYCR1, KIF21A,
KMT2E, CERS5, USP45, PIK3R1, SLX9, ALG5, PCTP, LRRC58, BOLA2-SMG1P6, ZNF517, WWC2, SPDYE14, SPDYE10, JUP, CEP112, TRAM2, PTPA, CRAT, BCL2L11, BCAR1, SURF4, PPL, BPHL, AGO1, AFG3L2,
VKORC1, SUZ12, SMIM8, PYURF, PIGY, NRTN, HERC3, CARNMT1, SETX, PON2, FOXRED2, EED, TUBG2, SLC3A2, SEC13, PPP6R1, TGIF2-RAB5IF, TGIF2, PDS5A, NRSN2, IPO13, BCAP29, UCKL1, SQLE, SCN9A,
REX1BD, RALGAPB, NANP, MTRES1, FBXW2, ZNF688, STAG1, SLC6A6, RAB6A, MIDEAS, HOMEZ, GFUS, CYBC1, CSRNP2, ATG9A, ANKZF1, TBL2, MTMR12, DIAPH1, CDC73, AKAP19, ZNF652, TRIB3, TAF9, RBM15B,
RAD17, PDIA3, ITGB1BP1, HEY2, GPSM2, CPSF3, CALM1, AK6, RIMBP3C, RIMBP3B, OXR1, COXFA4, UGCG, SOD2, DCPS, CZIB, ARPC2, ZNF84, PARK7, EPM2A, ASXL2, MTA3, MCM7, LONP2, KCNG3,
CXADR, CRLF3, AP4M1, ABCC11, TKFC, SLC5A6, DDB1, ATRAID, ARHGAP35, TCTN1, GDI2, CERS6, VDAC3, SMCO4, NRF1, NAXE, CCDC91, SYNRG, SNAI1, NARF, SECISBP2, INPP5K, EIF2S2, NEDD1, DGAT1,
ZNF48, SLC9B2, SLC35E2A, SIAH1, GTPBP3, ANO8, RELA, CDCA7, ARHGAP29, RUFY2, ARFGAP3, PPIB, NME2, MICAL2, ARHGEF1, AKAP7, ZNF212, SPEN, CARD19, ZNF891, ZNF10, PNKD, NUP153, IRF1, TTLL1,
TOP3B, SYNM, SLC29A1, NT5E, NBEAL2, METTL23, JMJD6, FPGS, CTDP1, TSN, OTUD7B, NDRG1, FOXQ1, CD2AP, BICD1, ARF1, SEC14L1, NCOA7, ZBTB12, MRPL58, METTL21A, ISM1, VAPB, STK32C, RRP1,
PPA2, LRRC27, CRYZL2P-SEC16B, COX5A, WIPI2, RALB, PGM2, NUCKS1, NDRG2, MAPT, LOXL3, HNRNPLL, DOK1, C6orf136, ASB1, YWHAB, STARD3, PIP5K1B, CSE1L, ZBTB11, TMEM39B, TANC1, SOAT1, SLC35E2B, PSMG4,
PDCD2, ARMC7, TMEM60, SPATC1L, SEPTIN2, PHTF2, PFN4, ME2, HDLBP, GOLGA1, FAM228B, EIF2AK4, ACBD6, SLC38A12, RUNDC1, PTGES3L-AARSD1, PTGES3L, PLEKHM3, PDIA6, NAT9, DRG1, ZNF76, TMEM259, SVIL, SEC24A,
REPS1, RBL2, GATAD2A, ARL5A, VPS37D, PDHX, MERTK, MCUR1, APIP, TSTD2, TOLLIP, TLN1, SPR, SLC25A13, RNF103, NCBP1, KDELR2, CREB3, CARS2, ASL, STARD9, UPF3A, TMEM263, MRTFB, MKRN2,
SLC31A2, PPP1R12A, GDPGP1, ESYT2, COG2, CIB1, AGL, ZNF428, WDR35, POGLUT3, LEMD2, ZFP64, UQCRC1, PSEN2, CDON, CAPRIN2, ZBED4, XYLB, RNF141, NUP188, MYH7B, GSS, DOLK, MAP3K2, ERN1

Factor: HNRNPC (heterogeneous nuclear ribonucleoprotein C)
